Organism: Mus musculus
Source: miEAA, NPInter mature

microRNAs (47):
mmu-miR-684 mmu-miR-466e-3p mmu-miR-302b-3p mmu-miR-297b-3p mmu-miR-291a-3p mmu-miR-467b-3p mmu-miR-470-3p mmu-miR-105 mmu-miR-93-3p mmu-miR-297c-3p mmu-miR-493-3p mmu-miR-20b-3p mmu-miR-295-3p mmu-miR-101b-3p mmu-miR-669f-3p mmu-miR-302d-3p mmu-miR-294-3p mmu-miR-467f mmu-miR-1933-3p mmu-miR-290a-3p mmu-miR-466c-3p mmu-miR-467c-5p mmu-miR-467e-3p mmu-miR-292a-3p mmu-miR-17-3p
mmu-miR-101a-3p mmu-miR-669m-3p mmu-miR-3099-3p mmu-miR-466d-3p mmu-miR-20a-3p mmu-miR-302c-3p mmu-miR-467h mmu-miR-297a-3p mmu-miR-466a-3p mmu-miR-1949 mmu-miR-1960 mmu-miR-145a-3p mmu-miR-106b-3p mmu-miR-136-3p mmu-miR-467a-3p mmu-miR-106a-5p mmu-miR-467d-3p mmu-miR-466b-3p mmu-miR-291b-3p mmu-miR-145b mmu-miR-302a-3p mmu-miR-467g

microRNA set: Btg1
